Organism: Homo sapiens
Source: miEAA, miRPathDB GO Cellular component mature

microRNAs (2):
- hsa-miR-615-3p
- hsa-miR-4486

microRNA set: U2-type prespliceosome
